Kinase: EPHB2 (EPH receptor B2)
Organism: Homo sapiens
Source: KEA3, PhosD.All library
Content: substrates predicted by PhosD

Predicted substrates (20):
- ABL1 (ABL proto-oncogene 1, non-receptor tyrosine kinase)
- ABL2 (ABL proto-oncogene 2, non-receptor tyrosine kinase)
- ALK (ALK receptor tyrosine kinase)
- ARAF (A-Raf proto-oncogene, serine/threonine kinase)
- EFNA5 (ephrin A5)
- EFNB1 (ephrin B1)
- EFNB2 (ephrin B2)
- EPHA3 (EPH receptor A3)
- EPHA4 (EPH receptor A4)
- EPHB1 (EPH receptor B1)
- EPHB2 (EPH receptor B2)
- EPHB4 (EPH receptor B4)
- FYN (FYN proto-oncogene, Src family tyrosine kinase)
- KALRN (kalirin RhoGEF kinase)
- KSR1 (kinase suppressor of ras 1)
- RAF1 (Raf-1 proto-oncogene, serine/threonine kinase)
- RRAS (RAS related)
- RYK (receptor like tyrosine kinase)
- SRC (SRC proto-oncogene, non-receptor tyrosine kinase)
- YES1 (YES proto-oncogene 1, Src family tyrosine kinase)
